INDENE
Homo sapiens, DSigDB

Evidence: PubChem bioassay activity

Targets (1):
- AHR (aryl hydrocarbon receptor): AhR Potency (uM) 13.6854 uM; Potency 27.306 uM
